Organism: Mus musculus
Source: Mouse Genome Informatics, Mammalian Phenotype annotations of single-gene genotypes

Genes whose perturbation gives this phenotype (8):
- Abcg1 (ATP binding cassette subfamily G member 1): Abcg1<tm1Dgen>/Abcg1<tm1Dgen> PMID:18322240
- Gfi1 (growth factor independent 1 transcription repressor): Gfi1<tm1Tmo>/Gfi1<tm1Tmo> PMID:11810106
- Gt(ROSA)26Sor (gene trap ROSA 26, Philippe Soriano): Gt(ROSA)26Sor<tm2(H1/tetO-RNAi:Kdm1a)Arte>/Gt(ROSA)26Sor<+> PMID:22699452
- Hhex (hematopoietically expressed homeobox): Hhex<tm1Ngu>/Hhex<tm1Ngu> PMID:11027604
- Inpp5d (inositol polyphosphate-5-phosphatase D): Inpp5d<tm1Rkh>/Inpp5d<tm1Rkh> PMID:9620849
- Senp1 (SUMO1/sentrin specific peptidase 1): Senp1<tm1.1Wami>/Senp1<tm1.1Wami> PMID:20457756
- Sh2b3 (SH2B adaptor protein 3): Sh2b3<tm1Paw>/Sh2b3<tm1Paw> PMID:12070287
- Tet2 (tet methylcytosine dioxygenase 2): Tet2<Gt(AN0709)Wtsi>/Tet2<Gt(AN0709)Wtsi> PMID:21723201; Tet2<Gt(AN0709)Wtsi>/Tet2<+> PMID:21723201

Phenotype: abnormal monocyte differentiation
atypical production of or inability to produce the large, phagocytic mononuclear leukocytes produced in the vertebrate bone marrow and released into the blood
Identifier: MP:0008112
Parent terms: is a abnormal myelopoiesis; is a abnormal mononuclear cell differentiation; is a abnormal monocyte morphology
